Kidney Inflammation MP:0001859
Mus musculus, Enrichr library MGI Mammalian Phenotype Level 4 2024

Set type: genes associated with a phenotype
Resource: http://www.informatics.jax.org/

Genes (59):
- Kit (Kit proto-oncogene receptor tyrosine kinase)
- Trex1 (three prime repair exonuclease 1)
- Sgpl1 (sphingosine phosphate lyase 1)
- ZNF234
- Arid5b (AT-rich interaction domain 5B)
- Gata5 (GATA binding protein 5)
- Ace (angiotensin I converting enzyme)
- Uox (urate oxidase)
- Ptgs2 (prostaglandin-endoperoxide synthase 2)
- Grn (granulin)
- Ighm (immunoglobulin heavy constant mu)
- Slc3a1 (solute carrier family 3, member 1)
- Pkd1 (polycystin 1, transient receptor potential channel interacting)
- Mitf (melanogenesis associated transcription factor)
- C1galt1 (core 1 synthase, glycoprotein-N-acetylgalactosamine 3-beta-galactosyltransferase, 1)
- Nos3 (nitric oxide synthase 3, endothelial cell)
- Map3k14 (mitogen-activated protein kinase kinase kinase 14)
- Nphp3 (nephronophthisis 3 (adolescent))
- Crim1 (cysteine rich transmembrane BMP regulator 1)
- Lrrk2 (leucine-rich repeat kinase 2)
- Lat (linker for activation of T cells)
- Fah (fumarylacetoacetate hydrolase)
- Lepr (leptin receptor)
- Cyp19a1 (cytochrome P450, family 19, subfamily a, polypeptide 1)
- Dusp22 (dual specificity phosphatase 22)
- Slc2a9 (solute carrier family 2 (facilitated glucose transporter), member 9)
- Col4a1 (collagen, type IV, alpha 1)
- Slc26a1 (solute carrier family 26 (sulfate transporter), member 1)
- TP63
- Cd2ap (CD2-associated protein)
- Cd1d1 (CD1d1 antigen)
- Aprt (adenine phosphoribosyl transferase)
- Cxcr3 (C-X-C motif chemokine receptor 3)
- Slc19a3 (solute carrier family 19, member 3)
- Tnfaip3 (tumor necrosis factor, alpha-induced protein 3)
- Wdr83 (WD repeat domain containing 83)
- Fcgr2b (Fc receptor, IgG, low affinity IIb)
- Trpv5 (transient receptor potential cation channel, subfamily V, member 5)
- Golm1 (golgi membrane protein 1)
- Fas (Fas cell surface death receptor)
- Gne (glucosamine (UDP-N-acetyl)-2-epimerase/N-acetylmannosamine kinase)
- Umod (uromodulin)
- Dnase1 (deoxyribonuclease I)
- Mark2 (MAP/microtubule affinity regulating kinase 2)
- Tiparp (TCDD-inducible poly(ADP-ribose) polymerase)
- REN
- Mocos (molybdenum cofactor sulfurase)
- Foxo3 (forkhead box O3)
- Pja2 (praja ring finger ubiquitin ligase 2)
- Gpr132 (G protein-coupled receptor 132)
- Metrnl (meteorin, glial cell differentiation regulator-like)
- Fryl (FRY like transcription coactivator)
- Trpv1 (transient receptor potential cation channel, subfamily V, member 1)
- Pip4k2c (phosphatidylinositol-5-phosphate 4-kinase, type II, gamma)
- Efs (embryonal Fyn-associated substrate)
- Psap (prosaposin)
- Htr3a (5-hydroxytryptamine (serotonin) receptor 3A)
- Tnfrsf13b (tumor necrosis factor receptor superfamily, member 13b)
- Col4a4 (collagen, type IV, alpha 4)
